Transcription factor: ZNF365 (zinc finger protein 365)
Species: Homo sapiens
Database: ChEA3 tissue library, ovary
Content: genes co-expressed with the factor in samples of this tissue

Co-expressed genes (300):
OR52E4, AC133965.1, C3orf49, APELA, CDC42BPG, AGBL2, MYBPC2, TRAV24, RP11-288H12.3, RP11-109M19.4, RP11-108M12.2, AJ239321.3, HIGD1AP9, RAC1P5, RP11-260A9.1, MTND6P32, CIRSR, RP11-588L15.1, ALG1L12P, MTND3P12, RP11-525E9.1, RP11-707O23.5, RP11-478C6.2, OR7E13P, REP15,
RP11-810F22.1, LYPLA2P3, RP11-1H15.1, WASH4P, ARMH4, UBE2L2, AC093166.3, TRBV24-1, CTC-512J12.7, RP11-752P2.1, RHEBP1, ADAM20P1, ATP5F1AP4, USP9YP3, IGFL3, RP11-39E3.5, PIN4P1, AC019185.2, CTD-2555K7.3, AL360294.1, ZNF541, GCNT7, USP41P, AC003002.4, ZNF833P,
ANKRD19P, HMGXB4, TMEM81, TRBV16, MPPED2, TRIM26BP, RP3-511B24.5, KIF28P, XXBAC-B562F10.11, SPDYE21, CHRM4, RP11-466F5.6, RP11-758M4.3, AP000889.1, CYP4F62P, OR7A19P, PPM1AP1, DLEU7, RP11-397P13.6, RP11-301M17.1, ZNF670, RP11-157K17.5, P4HA3, TRBV5-7, CC2D2A,
KIAA0825, SPATA31D1, H3P26, KRT8P50, RP11-259P15.4, MYF6, RP11-271K11.5, ARGFXP2, RP11-468H14.1, ENTREP2, DUS2, DYNC1I2P1, PIBF1, CELF5, MID2, PROX2, RP11-341D18.6, LYAR, IGKV1OR9-2, CCDC186, FAM218A, RP11-23E10.4, AC006262.11, LRRC31, SPDYE3,
SRMP2, ZNF454, TAS2R46, GAPDHP21, FMO5, GBP6, AC008155.1, SLC52A1, AZU1, KRTAP9-6, PRSS27, TMEM169, USP21, RP11-298A10.1, CTD-2301A4.3, OPCML, RP13-585F24.1, PPP1R12B, ICAM2, DYNAP, FFAR1, CSNK1E, EIF4A1P9, RP11-322E11.1, TDRD12,
TRBV15, RP11-12A20.6, DMBT1L1, ZFP41, NAGK, FRMPD1, ATP7B, RP11-712B9.6, ZNF799, TMEM68, PCDHGA8, EGFEM1P, BCL2L14, TP63, DBF4B, RP5-890O15.3, RP3-425P12.4, UBE2CP1, UBE2V1P1, CSTF1, CPEB4, TMEM78, ADAM33, RPS18P9, SLC67A1-AS,
IRF4, DND1, ZSCAN12, OR7E128P, PVRIG2P, CIMAP1A, PLA2G4E, RPS10P2, NSUN2, IDO2, SPINK7, RP11-172F4.2, RP11-144O23.8, CDV3P1, AL031601.5, RP11-1236K1.8, POPDC1, CACNB2, AC011530.4, RP11-133N21.7, RP11-1148O4.1, HLA-F, C9orf153, RP11-4K3__A.3, SAXO5,
RCC2P4, PRAMEF2, TAS2R43, C2orf92, MLIP, FBXW10, CWH43, THSD7B, KLHL32, SHROOM4, RP9P, SPACA3, DRC10, CHD9, PXMP4, RP11-346E8.1, SCN4A, ITGA2B, RP11-169L17.3, MSS51, AC244489.1, TRIM7, SPATA7, ACSM1, PSAPL1,
CDIN1, SFXN2, RAB17, ZFP82, RPL18AP7, VASH2, RP11-815J4.7, UGT8, FRG1CP, CLIC4P1, RP13-580B18.2, KRT8P46, GYPA, NBPF15, TAS2R3, RP1-102G20.2, MLANA, CUZD1, ZP4, IFT43, LETM2, AP006285.1, AP006285.2, FUZ, LENG1,
MTCO1P55, TERB1, CTAGE15, ZNF589, KRT8P39, CYP3A43, TRGC2, ITK, MED12L, URAHP, ZNF479, PDCL3P3, PRR27, STMND1, QTMAN, RNF180, AC006014.8, CCDC170, FOXP2, DASS-23B5.1, COL24A1, OLAH, RP11-72B4.2, AC005255.6, KLHL2,
EIF4BP7, ACE3P, CTC-559E9.6, PNPLA1, IL17RD, RP11-228M15.1, CT45A11P, FAM86B1, RPS26P15, PNMA3, CDC42P1, RP11-844P9.2, PGBD3, FSCB, NIM1K, CSPG4P13, PGBD2, KIF4B, FRG1GP, ZNF616, FOXH1, REM1, LRRC37BP1, DCAF5, ODAD2P1,
RP11-351I21.6, ZNF549, RP3-472M2.2, KANSL2, CASP8, GJD4, ADAMTS5, RANBP17, SLC13A1, SERF1A, GOLGA6L4, IGBP1P5, CRIPTO3, RP11-611L7.2, GRID1, RP11-96C23.11, RP11-635O16.1, CSMD2, RHOT1P1, MTCO1P25, SRGAP2B, LA16C-60H5.7, SPATA3, ANKRD50, MYH1
